# TNKS

Organism: Homo sapiens
Source: Harmonizome dataset Pathway Commons Protein-Protein Interactions
Set type: interacting protein
Association: protein-protein associations from low-throughput or high-throughput protein-protein interaction data
Measurement: association by data aggregation

tankyrase, TRF1-interacting ankyrin-related ADP-ribose polymerase.  (NCBI Entrez Gene Database, 8658)

Genes (185):
AASDHPPT ABRAXAS1 ABRAXAS2 ACTB ACTBL2 ACTC1 ANKRD28 APC ARF4 ATAD1 AXIN1 AXIN2 BABAM1 BABAM2 BLZF1 BRCC3 CAD CALM1 CAPNS1 CBX3 CBX5 CCP110 CLPX CNOT12 CPAP
DDX39A DHX9 DIS3 DISC1 DNAJA1 EEF1A1 FANCD2 FNBP1 GMDS GMPS GNAL GPT2 GSK3B GTF2I H2AC7 H2BC7 H3-4 H4C6 HIF1AN HNRNPU HNRNPUL2 HSP90AA1 HSP90AB1 HSPA5 HSPA8
HSPD1 HTR7 IQGAP1 KMT5C LNPEP LRRC47 MATR3 MCL1 MCM7 MELK MFAP4 MICU1 MIMS1 MRPL53 MYH14 MYH9 MYLK2 NDUFA5 NSF NUMA1 OFD1 PARK7 PBDC1 PDHA1 PFKP
PLK1 POT1 PPP1CA PRDX5 PRKAG1 PSMA1 PSMA2 PSMA3 PSMA4 PSMA5 PSMA6 PSMA7 PSMA8 PSMB1 PSMB10 PSMB2 PSMB3 PSMB4 PSMB5 PSMB6 PSMB7 PSMB8 PSMB9 PSMC1 PSMC2
PSMC3 PSMC4 PSMC5 PSMC6 PSMD1 PSMD10 PSMD11 PSMD12 PSMD13 PSMD14 PSMD2 PSMD3 PSMD4 PSMD5 PSMD6 PSMD7 PSMD8 PSMD9 PSME1 PSME2 PSME3 PSME4 PSMF1 RANGAP1 RPL11
RPL12 RPL23 RPL23A RPL27A RPL30 RPLP0 RPLP1 RPS11 RPS13 RPS15A RPS17 RPS18 RPS25 RPS3 RPS3A RPS4Y1 RPS5 S100A2 SFPQ SFXN4 SH3BP2 SH3BP5 SHMT2 SLC25A11 SLC25A13
SLC25A3 SLC25A5 SLIRP SPG7 SPTAN1 SSB SUPT16H TERF1 TERF2 TIMM23 TINF2 TNIK TNKS2 TUBA1A TUBA1B TUBA1C TUBA4A TUBA8 TUBB TUBB1 TUBB2A TUBB3 TUBB6 TUFM UBC
UBXN1 UGGT2 UIMC1 USP34 VPS33A VPS4A VPS4B WBP4 XRCC5 XRCC6

Link: http://www.ncbi.nlm.nih.gov/gene/8658
